# Luc7l2

Organism: Mus musculus
Source: miEAA, miRTarBase mature

microRNAs (24):
mmu-miR-466i-3p, mmu-miR-1195, mmu-miR-329-3p, mmu-miR-298-5p, mmu-miR-302a-3p, mmu-miR-1197-3p, mmu-miR-302d-3p, mmu-miR-139-5p, mmu-miR-294-3p, mmu-miR-5126, mmu-miR-669f-3p, mmu-miR-3969, mmu-miR-709, mmu-miR-1199-5p, mmu-miR-302b-3p, mmu-miR-3089-5p, mmu-miR-665-3p, mmu-miR-876-5p, mmu-miR-295-3p, mmu-miR-362-3p, mmu-miR-3082-5p, mmu-miR-291a-3p, mmu-miR-5135, mmu-miR-105
